pyrimidine ribonucleosides degradation
Homo sapiens, HumanCyc, ConsensusPathDB

Genes (3):
- UPP1 (uridine phosphorylase 1)
- UPP2 (uridine phosphorylase 2)
- CDA (cytidine deaminase)
